Organism: Gallus gallus
Source: Gene Ontology annotations
Aspect: molecular function
Evidence codes: IEA electronic annotation

Genes annotated directly (1):
- FCER1G: enables, IEA

GO term: IgE receptor activity
Combining with an immunoglobulin of the IgE isotype via the Fc region, and transmitting the signal from one side of the membrane to the other to initiate a change in cell activity.
Identifier: GO:0019767
Parent terms: is a immunoglobulin receptor activity
